mmu-miR-20b-5p
Mus musculus, RegNetwork

Targets (1041):
Scamp5, Zbtb47, Pcdha12, Cd53, Tmem123, Plgrkt, Rufy2, Gabbr2, Has2, Psd, Mknk2, Epha4, Ppp6c, Dynlt2b, Eri1, Ldlrap1, Cavin3, Igf2bp1, Mbtps1, Kmt2a, Gm10521, Cenpo, Rnf4, Ormdl3, Ptgfrn,
Ccnj, Cnot4, Pde5a, Tcf4, Crot, Csf1, Ulk1, Frs2, Tnrc6b, Vash2, Mgll, Rnf150, Gpr63, Pfn2, Ano6, Sf3b1, Atp1a2, Dcbld2, Tmem168, Ptbp1, F2rl2, Polr3g, Camk2n2, Kif13a, Tardbp,
Alx4, Lhx6, Timp2, Psg29, Cstf2t, Pak3, Arhgef3, Nagk, Aak1, Fam220a, Plekhm3, Susd6, Ear6, Vsx1, Scamp2, Ntn1, Neto2, Nbl1, Trp53inp2, Ahnak, Elf4, Rock2, Xrcc4, Pkia, Acsl4,
Fbxo10, Pdgfra, Myh14, Rab11fip5, Rnf6, Asb3, Map3k9, Iqsec2, Magee1, Pthlh, Apcdd1, Hbp1, Phyhip, Mfn2, Cep63, Dnmt1, Iqsec1, Nhsl3, Sorl1, BC030336, Zfp213, Rab12, Mllt6, Fbxl3, Rc3h2,
Eea1, Shc4, Mapk9, D030056L22Rik, Dip2c, Sgms1, Emsy, Nos2, Ezh1, Olfm3, Hmbox1, Rad21, Zfp704, Rras2, Rasgef1a, Rbbp7, Rell1, Btg3, Pcdha11, Arhgap35, Col19a1, Bnip2, Ubap1, Slc1a2, Otud4,
Hif1an, Dmd, Prss16, Maf1, Prdm6, Fbxl5, Nbea, Skor1, Dync1li2, Gid4, Tet2, Sema3c, Klf10, Fxr1, Lrp8, Hps3, Plekho2, Bahd1, Nanos1, Sos1, Kif5a, Zfp827, Csnk1g1, Eeig1, Sp1,
Cdhr3, Hs3st2, Sfpq, Psmc6, Phf7, Pip4k2c, Ptprd, Retreg3, Rfx4, Dynlt5, Zbtb4, Btg2, AI987944, 5730460C07Rik, Rgs8, Fjx1, Rsbn1, Myt1l, Fyco1, Lrch1, Morf4l1, Ubr5, Pkd2l2, Mycn, Tgoln2,
Smad7, Sorbs2, Snx8, Elovl6, Enpp5, Sybu, Slc16a12, Gnb5, Med12l, Furin, Rnf2, Kat2b, Gnpnat1, Cadm2, Kbtbd8, Eloa, Ip6k1, Col17a1, Osbp2, Plekhm1, 4930519G04Rik, Rab11fip4, Pcbp2, Tmod2, Grip2,
Phf1, Lamp2, Sar1b, Slc16a6, Uchl1, Cript, Gnl1, Slc4a4, Kctd1, Gramd1a, Msl1, Ankrd13c, Syap1, Golga2, Abca1, Zfp217, Traf3ip3, Chn2, Tanc1, Dnmt3a, Nt5dc2, E2f5, Mapk4, Reep3, Pcdha4,
Dram2, Plekha3, Tanc2, Ddhd1, Dnm2, Ssr2, Aktip, Lmo3, Zfp652, Sumf1, E2f3, Celsr2, Miso1, E2f2, Zbtb43, Mmp24, Atad2, Srgap3, Zbtb44, Serp1, Rab11fip1, Jpt1, Arl4c, Prrg1, Vps26a,
Rnf128, Rgma, Myf5, Pak5, Rab22a, Zfp385a, Fgd5, Fam13c, Ereg, Ints13, Fbxo41, Pik3r1, Marchf4, Mterf4, Med13, Arl4a, Ankrd50, Rbl1, Clip4, Cd274, Erbin, Armcx6, Slc22a15, 2510009E07Rik, Insc,
Kcnj10, Tppp, Eif4e2, Phip, Efnb1, Zfp800, 6030458C11Rik, Zfp148, Dnajb5, Sall3, Papola, Map3k5, Arl5a, Dapk2, Klhl28, Il25, Afg1l, Lamc1, Neurog1, Heg1, Klhl20, Trim3, Phtf1, Steep1, Vma21,
Mcl1, Dusp8, Elac1, Slc30a3, Rgmb, Gabpb1, Set, Kcna5, Irf1, Dip2a, Frmd6, Eif5a2, Asf1a, Neurod2, Tbpl1, Dennd10, Ss18l1, Fnbp1l, Dgke, Ndn, Scrib, Flt1, Pafah1b2, Phf6, Tubgcp5,
Limk1, Epb41, Pik3ap1, Fzd7, Pitpna, Sh3bp5, Galk2, Slc41a1, Nhlh1, Ube2z, Micu1, Ppp1r9a, Fbxo34, Prrx1, Topors, Nr2c2, Sertad2, Spty2d1, Tbc1d8b, Rbsn, Atg2a, Rpia, Hapstr1, Zfpm2, Zfp708,
Tmed8, Cald1, Taok1, Prdm12, Sipa1l3, Nckap5, Slc25a27, Eef1a1, Slc67a2, Dock4, Gxylt1, Dennd5b, Arhgef28, Hs3st5, Foxj2, Zfp236, Nedd4l, Gigyf1, Gpc6, Rapgef2, Pknox1, Map3k11, Slc35f3, Crct1, Zbtb41,
Adipor2, Rasa2, Chd5, Vangl1, Xrn1, Derl2, Olfm1, Rasa1, Wasf1, Wac, Slc30a1, Fam117a, Qtman, Fbxl4, Mastl, Ino80d, Ppp2r1b, Smad6, Tiam2, Cep97, Uevld, Wdr45, Tbc1d12, Eppin, Zdhhc8,
Tsc22d2, Sntb2, Etv1, St3gal1, Wnk1, Ezh2, Nol4, Pgbd5, Sfmbt1, Ankrd17, Ccdc50, Fosl2, Rybp, Rnase2a, Pip4k2a, Tmem127, Ube2w, Dnajc18, Tslp, Foxa1, Jak1, Cxcl12, Scn2a, Skil, Ttn,
Chaf1a, Ern1, Klf11, Ctsa, Cdk2, Rasd1, Rhov, Klf12, Ahctf1, Rab8b, Ubc, Dcun1d3, Metap1, Map3k13, Rev3l, Pcdhac1, Dstyk, Ttc24, Bcl11b, Trip10, Tor1b, Zfp91, Alkbh5, Csk, Gosr1,
Fndc3a, Crybg3, Epb41l5, St6galnac6, Itgb8, Lin52, Nploc4, Itch, P2rx4, Hoxd10, Cep120, Rgl1, Dusp2, Scn8a, Kif26b, Trp53inp1, Unk, Crk, Lancl3, Slc2a4, Mapk14, Arhgap1, Tbcel, Phlpp2, Nr2c1,
Rabep1, Lrrk1, Irf2bp2, Ank2, Tet3, Bicd2, U2surp, Ca10, Fbxw11, Thra, Ffar3, Bambi, Eif4g2, Mex3d, Mat2b, Marchf6, Zdhhc9, Pten, Otud1, Ankib1, Ppara, Fat2, Ppp6r3, Sall1, Ttc9,
Lhx8, E2f1, Prr16, Ocrl, Lif, Clock, Ppp1r3a, Dcaf8, Atg7, Kdm6b, Map3k1, Elk4, Lbp, Ate1, Itpripl2, Il17rd, Slc24a2, Kalrn, Tusc2, Dnal1, Rnf13, Ube3c, Igsf10, Zfp365, Mtmr3,
Shtn1, Frmd4a, Ino80, Smad5, Polq, Slc22a23, Map3k14, Wfs1, Ago1, Yes1, Slc4a7, Wwtr1, Sike1, Tbc1d9, Tal1, Ypel2, Stk38, Heatr1, Kpna3, Pcdha8, Mecp2, Atp2b2, Zfta, Hsd11b2, Ddias,
Skida1, Pcyt1b, Lrig1, Kmt2e, Tgfbrap1, Zfp553, Cfl2, Rgs7bp, Ptp4a2, Tnfrsf21, Unkl, Slc40a1, Spry4, Ash1l, Mkrn1, Rcan3, Cbll1, F3, Sirt7, Prr14l, Trir, Elavl2, Gm9949, Tnrc6c, Chmp4c,
Napepld, Nr1h4, Acer2, Sh3pxd2a, Rapgefl1, Ankrd9, Scn1a, Rps6ka1, Epha7, Etnk1, Ptprj, Nek9, Actr1a, Dyrk4, Styx, Golga1, Acad8, Hmga2, Cntnap1, Camta1, Cnot12, Vezf1, Arap2, Snx16, Vegfa,
Mtf1, Scrt2, Nrxn1, Ero1b, Fubp1, Kmt5b, Prr15, Ube2q2, Fanci, Il6st, Apbb2, Fam3c, Twf1, Lima1, Lypd6, Rgs4, Trpv6, Nfic, Sulf1, Crebrf, Zfp697, Ostm1, St8sia4, Bcl2l11, Irak2,
Ncoa3, Tm4sf20, Col4a3, Map3k8, Runx1, Zfp362, Ptchd1, Usp24, Fam219b, Sema4b, Trim37, Wls, Ptpro, Sash1, Map7, Hemk2, Smoc1, Ski, Fam168a, Zfyve9, Tmcc3, Rarb, Slc16a9, Nfat5, Zfp367,
Rap2c, Arhgap12, Usp32, Mink1, Stx6, Snx12, Pxk, Rbm15, Rbl2, Cers6, BC037034, Arel1, Dnajb9, Nrbp1, Tob2, Cic, Sntg2, Plppr1, Ppp1r3b, Mysm1, Larp4, Foxb1, Tead3, Sp8, Ptpn21,
Cep57, Qki, Ficd, Nabp1, Mapre3, Myl6b, Atg16l1, Dctn4, Entrep2, Rpa2, Dpysl5, Tmcc1, Elk3, Tspan9, Gad2, Ipo9, Cbln4, Tle4, Fgf4, Tmem65, Creb1, Dazap2, Pou6f1, Eif5b, Shoc2,
Wdr37, Slain2, Pcdha2, Rnaseh2c, Atg2b, Ppp3r1, Akap13, Zfp512b, Tshz3, Prune1, Wnt9b, Taf12, M6pr, Brip1, Hif1a, Klhl2, Ctsf, Ccnd1, Fbxo21, Srsf12, Rassf8, Pcnx2, Phtf2, Marchf8, Cdc37l1,
Znrf1, Arid4a, Zfp9, Camk2n1, Laptm4a, Ajuba, Mon2, Hs2st1, St8sia3, Gas2l3, D930048N14Rik, Fzd3, Cc2d1a, Cybb, BC013529, Pkd1, Fam117b, Pde3b, Zbtb7a, Rps6ka4, Rasl11b, Brd1, Nfib, Sack1h, Stc1,
Nup35, Ythdf3, Ctdspl2, Itprid2, Npas2, Tnrc6a, Col4a4, Mcfd2, Pramel4, Sema5a, Txnip, Dpp3, Zbtb9, St8sia2, Klf9, Vldlr, Hycc2, Tmem100, Usp46, Ccng2, Fcho2, Pdcd1lg2, Egr2, Btbd10, Dnajc2,
Ppp1r21, Cygb, Rbfox1, Ubxn2b, Socs6, Cxadr, Tmem50b, Dab2, AW146154, Celf2, Abhd5, Pfkp, S1pr1, Slc6a5, Magi3, Syncrip, Taok2, Jtb, Adm, Galnt12, Fat4, Maml1, Sqstm1, Mynn, Camta2,
Hipk3, Cnot7, Rb1cc1, Luzp1, Srcin1, Nrip3, Tor1aip2, Ngrn, Caml, Ankrd52, Fnbp4, Tsg101, Frmpd4, Tiam1, Arhgef10, Ube2d3, Samtor, Foxj3, Kpna2, Tgoln1, Fmn1, Ccnd2, Kdm2a, Il22ra2, Plekhg5,
Kcnq2, Coro2b, Grm7, Sik1, Rps6ka5, Fyn, Npas3, Nptx1, Gab1, Usp3, Cep55, Grhl2, Fbxo28, Rasip1, Garem1, Lpgat1, Osbpl5, Fgd4, Epha5, Sinhcaf, Rragd, Habp4, Myo1d, Dnajc27, Aff4,
Azin2, Npat, Abcg4, Nufip2, Oxr1, Qdpr, Zfyve26, Ephb4, Acbd5, Egfr, Plekha7, Smg1, Tnfaip1, Stat3, Naa30, Slc25a13, Socs7, Retreg2, Kmt2b, Brms1l, Erc1, Btbd7, Hmgb3, Slc49a4, Fbxo31,
Plcb1, Srpk2, Xiap, Nhsl1, Pcdha5, Pkd2, Pcdha3, Sema7a, AI316807, Cyld, Agfg2, AI314976, Fgd1, Mylip, Rubcn, Zhx2, Arhgef11, Cfap97, Zfp68, Rab5b, Strip2, Gpr137c, Ubfd1, Oga, Dpysl2,
Satb2, C2cd2, Slc19a2, Atl3, Ankfy1, Ncr1, Pcdha9, Cdkn1a, Isoc1, Ptpn4, Phaf1, Pank3, Map3k2, Zfp711, Rlim, Map2, Mier3, Fastk, Midn, Bcl2l2, Sptbn1, Ssx2ip, Tnks2, Rhoc, Kmt2c,
Tmem64, Jazf1, Uck2, Mapre1, Atxn1l, Gpr88, Slc6a9, Ppp2r2a, Itfg1, Rsrc2, Dmtf1, Parp6, Ndel1, Josd1, Cd69, Arid4b, Hlf, Pcdha1, Dmrta2, Irf9, Srbd1, Msh2, Akap17b, Pcdha7, Zbtb18,
Prex1, Cyb561d1, Dcp1a, Cry2, Nrn1l, Ankrd44, Rrm2, Fmnl3, Tgfbr2, Tbx3, Pcdha6, Ccser2, Cyp26b1, Slc25a36, Fndc3b, Pafah1b1, Ankmy2, Pcdhac2, Reps2, Rab30, Tnfsf11, Wee1, Smoc2, Gbf1, Neurog2,
Lama3, Atp11c, Rsrp1, Neurog3, Zdhhc1, Panx2, Paf1, Cyp46a1, Fbxo39, Cacul1, Vasp, Sema4g, Ryk, Pxdn, Egln3, Scml2, Prep, Gda, Ptprk, Rnf38, Tafa1, Kif3b, Dnah7a, Zbtb6, Pxylp1,
Chic1, Elovl7, Ddx5, Mycl, Mier1, Zic1, Znfx1, Akt3, Pbx3, St6galnac3, Gpr6, Rb1, Nrp2, Tmub2, Ism1, Liph, Lhx9, Plagl2, Arhgap26, Adam9, Sult1a1, Ube2j1, Dyrk1a, Chd9, Dsg4,
Map3k12, Mfap3l, Pcdha10, Mmp23, Arhgef4, Arhgef18, Adamts5, Bmpr2, Spopl, Rassf2, Stxbp5, Ap3d1, Slc17a7, App, C80913, Ncoa2
